# EIF4EBP1 (human)

Organism: Homo sapiens
Source: Enrichr library TRANSFAC and JASPAR PWMs
Set type: genes with a predicted binding motif of a transcription factor near the promoter
Resource: http://jaspar.genereg.net/html/DOWNLOAD/

Genes (212):
MARCHF5, AADACL2, ACBD7, ACTR1B, ADAT1, ADGRF2P, ADGRG6, AGPAT5, ALOX5AP, AMPD1, ANK2, ANKFN1, APOA4, APOB, APOF, ARRB1, ASB13, ASB4, ASCC1, ATP5MJ, B3GNT6, BCL2, BORCS7, BRCA1, BRI3,
C1orf146, CALHM5, CCDC152, CCDC93, CD4, CD55, CDH26, CFAP161, CFHR3, CFLAR, CHADL, CHD3, CHRM2, CLEC4G, CLIC4, CLIP1, CLN3, CLSPN, CNKSR2, COG2, COL9A2, CREG2, CRIPTO, CSRNP3, CTNND1,
CYSLTR2, DBNL, DCDC1, DDX4, DEFB132, DNAAF3, DNAJC2, DNASE2B, DOCK7, DPF2, DR1, DZIP1, ECE1, EID1, ENOX1, ERICH4, FAM110A, FUBP1, G3BP2, GALNT5, GJA5, GJA9, GLMP, GNA15, GPRIN1,
GRM3, GUCY1A2, HACL2, HBB, HEATR5A, HEMGN, HHAT, HOXB4, HOXC6, HUS1B, HYAL1, IKZF2, IPCEF1, IRAK2, ITGAM, ITGAX, KAT6A, KCNJ16, KCNK9, KCNMB1, KCNRG, KCTD14, KCTD20, KRT31, LILRB5,
LMBRD2, LSM4, LUC7L3, MBTPS2, MC1R, MEN1, MMP15, MORN3, MPHOSPH6, MRPS33, MSTO1, MT1E, MTMR6, MTRNR2L5, MTTP, MTX2, NEK3, NICOL1, NOL6, NR0B2, NR2C1, NRBP1, NUP214, OCRL, ORAI1,
OTOA, OVGP1, PAK6, PAM, PC, PCBP2, PCDH19, PF4, PF4V1, PIF1, PLA2G2D, PLAAT3, PLCD4, PLEKHA5, PLEKHH2, PLPP4, PMS2, PPARGC1B, PPM1B, PSMC2, PTCD1, PUM1, RBMS2, RIF1, RPL10,
RPL13A, RPS6KA5, S100A13, SCAMP2, SCCPDH, SETDB2, SIRPD, SLC14A1, SLC25A37, SLC2A14, SLC2A6, SLC35B4, SLC35E3, SLC7A6OS, SLIRP, SLITRK3, SMARCE1, SPECC1L, SPINK5, SPOCD1, SQOR, STX19, SUOX, SYNM, TAF6,
TBC1D16, TENM1, THAP11, THUMPD1, TMEM231, TMEM232, TOMM20L, TOMM22, TRIM2, TRNAU1AP, TSG101, TSHZ2, TTC39B, TTN, TVP23A, UBE2Q1, UBE4B, UBXN2B, ULK4, WIPI2, ZBED2, ZBED8L, ZFHX4, ZFP37, ZIM3,
ZNF213, ZNF224, ZNF430, ZNF536, ZNF543, ZNF562, ZNF573, ZNF675, ZNF681, ZNF737, ZNRF1, ZWINT
